# GOBP_ENERGY_RESERVE_METABOLIC_PROCESS

Organism: Mus musculus
Source: MSigDB 2026.2.Mm, GO biological process

energy reserve metabolic process

Members (107):
- Acadm (acyl-Coenzyme A dehydrogenase, medium chain)
- Adcy10 (adenylate cyclase 10)
- Adgrf5 (adhesion G protein-coupled receptor F5)
- Adra1b (adrenergic receptor, alpha 1b)
- Adrb1 (adrenergic receptor, beta 1)
- Agl (amylo-1,6-glucosidase, 4-alpha-glucanotransferase)
- Ahdc1 (AT hook, DNA binding motif, containing 1)
- Akt1 (Akt serine/threonine kinase 1)
- Akt2 (Akt serine/threonine kinase 2)
- Atg12 (autophagy related 12)
- Atg2a (autophagy related 2A)
- Atg2b (autophagy related 2B)
- Atg3 (autophagy related 3)
- Blvra (biliverdin reductase A)
- C1qtnf2 (C1q and tumor necrosis factor related protein 2)
- Cd36 (CD36 molecule)
- Col6a1 (collagen, type VI, alpha 1)
- Comt (catechol-O-methyltransferase)
- Dyrk2 (dual-specificity tyrosine phosphorylation regulated kinase 2)
- Enpp1 (ectonucleotide pyrophosphatase/phosphodiesterase 1)
- Epm2a (epilepsy, progressive myoclonic epilepsy, type 2 gene alpha)
- Epm2aip1 (EPM2A interacting protein 1)
- Esrrb (estrogen related receptor, beta)
- Eva1a (eva-1 homolog A, regulator of programmed cell death)
- G6pc1 (glucose-6-phosphatase catalytic subunit 1)
- Gaa (glucosidase, alpha, acid)
- Gabarapl1 (GABA type A receptor associated protein like 1)
- Gbe1 (1,4-alpha-glucan branching enzyme 1)
- Gck (glucokinase)
- Gfpt1 (glutamine fructose-6-phosphate transaminase 1)
- Gnas (GNAS complex locus)
- Gnmt (glycine N-methyltransferase)
- Grb10 (growth factor receptor bound protein 10)
- Gsk3b (glycogen synthase kinase 3 beta)
- Gyg1 (glycogenin 1)
- Gys1 (glycogen synthase 1, muscle)
- Gys2 (glycogen synthase 2)
- Hmgb1 (high mobility group box 1)
- Igf1 (insulin-like growth factor 1)
- Igf2 (insulin-like growth factor 2)
- Il6st (interleukin 6 signal transducer)
- Inpp5k (inositol polyphosphate 5-phosphatase K)
- Ins1 (insulin I)
- Ins2 (insulin II)
- Insr (insulin receptor)
- Irs1 (insulin receptor substrate 1)
- Irs2 (insulin receptor substrate 2)
- Khk (ketohexokinase)
- Kl (klotho)
- Lep (leptin)
- Lepr (leptin receptor)
- Mc4r (melanocortin 4 receptor)
- Mir1a-1 (microRNA 1a-1)
- Mir1a-2 (microRNA 1a-2)
- Mrap2 (melanocortin 2 receptor accessory protein 2)
- Mtor (mechanistic target of rapamycin kinase)
- Mup1 (major urinary protein 1)
- Mup11 (major urinary protein 11)
- Mup2 (major urinary protein 2)
- Mup3 (major urinary protein 3)
- Mup4 (major urinary protein 4)
- Mup5 (major urinary protein 5)
- Nhlrc1 (NHL repeat containing 1)
- Nr1d1 (nuclear receptor subfamily 1, group D, member 1)
- Pask (PAS domain containing serine/threonine kinase)
- Pcdh12 (protocadherin 12)
- Per2 (period circadian clock 2)
- Pfkm (phosphofructokinase, muscle)
- Pgf (placental growth factor)
- Pgm1 (phosphoglucomutase 1)
- Pgm2 (phosphoglucomutase 2)
- Phka1 (phosphorylase kinase alpha 1)
- Phka2 (phosphorylase kinase alpha 2)
- Phkb (phosphorylase kinase beta)
- Phkg1 (phosphorylase kinase gamma 1)
- Phkg2 (phosphorylase kinase, gamma 2 (testis))
- Pomc (pro-opiomelanocortin-alpha)
- Ppp1ca (protein phosphatase 1 catalytic subunit alpha)
- Ppp1cb (protein phosphatase 1 catalytic subunit beta)
- Ppp1r3a (protein phosphatase 1, regulatory subunit 3A)
- Ppp1r3b (protein phosphatase 1, regulatory subunit 3B)
- Ppp1r3c (protein phosphatase 1, regulatory subunit 3C)
- Ppp1r3d (protein phosphatase 1, regulatory subunit 3D)
- Ppp1r3e (protein phosphatase 1, regulatory subunit 3E)
- Ppp1r3f (protein phosphatase 1, regulatory subunit 3F)
- Ppp1r3g (protein phosphatase 1, regulatory subunit 3G)
- Prkag2 (protein kinase, AMP-activated, gamma 2 non-catalytic subunit)
- Prkag3 (protein kinase, AMP-activated, gamma 3 non-catalytic subunit)
- Prlh (prolactin releasing hormone)
- Ptges3 (prostaglandin E synthase 3)
- Pth (parathyroid hormone)
- Pygb (brain glycogen phosphorylase)
- Pygl (liver glycogen phosphorylase)
- Pygm (muscle glycogen phosphorylase)
- Rb1cc1 (RB1-inducible coiled-coil 1)
- S100b (S100 protein, beta polypeptide, neural)
- Selenon (selenoprotein N)
- Slc37a4 (solute carrier family 37 (glucose-6-phosphate transporter), member 4)
- Sorbs1 (sorbin and SH3 domain containing 1)
- Stbd1 (starch binding domain 1)
- Stk40 (serine/threonine kinase 40)
- Tcf7l2 (transcription factor 7 like 2, T cell specific, HMG box)
- Ugp2 (UDP-glucose pyrophosphorylase 2)
- Wdr45 (WD repeat domain 45)
- Wdr45b (WD repeat domain 45B)
- Wipi1 (WD repeat domain, phosphoinositide interacting 1)
- Wipi2 (WD repeat domain, phosphoinositide interacting 2)

Exact source: GO:0006112
